SULT1C2
Homo sapiens, miEAA, miRTarBase mature

microRNAs (2):
hsa-miR-335-5p, hsa-miR-7-5p
